# PMC6042636 F2

Organism: Homo sapiens
Source: Enrichr library PFOCR Pathways 2023
Set type: genes read from a pathway figure of a published paper
Resource: https://pfocr.wikipathways.org/

Genes (11):
APC, NANOG, PTEN, SHH, SMAD2, SMAD3, SMAD4, SMO, SOX2, SUFU, TBR1

Study: PMC6042636
